Disease: salivary gland disease
Species: Saccharomyces cerevisiae S288C
Database: Alliance of Genome Resources disease annotations
Description: A mouth disease located in the salivary gland.
Identifier: DOID:10854
Synonyms: non-neoplastic salivary gland disease; salivary gland diseases
Parent terms: is a mouth disease
Child terms with annotated genes: Salivary Gland Neoplasms (1); Xerostomia (3)
Evidence codes: IEA electronic annotation

Associated genes (1):
- CAC2 (Cac2p): marker via orthology, IEA based on CHAF1B (Hsa)

Further genes annotated to more specific terms (4):
HMX1, PTP1, YUH1, BCK1
